# MET

Organism: Homo sapiens
Source: miEAA, NPInter precursor

microRNAs (2):
- hsa-mir-1303
- hsa-mir-320a
